Organism: Mus musculus
Source: Enrichr library TRRUST Transcription Factors 2019
Set type: curated targets of a transcription factor
Resource: https://www.grnpedia.org/trrust/

Genes (9):
- Bhlhe40 (basic helix-loop-helix family, member e40)
- Bmal1 (basic helix-loop-helix ARNT like 1)
- Clock (clock circadian regulator)
- Crem (cAMP responsive element modulator)
- Cry2 (cryptochrome circadian regulator 2)
- Egr1 (early growth response 1)
- Fxyd5 (FXYD domain-containing ion transport regulator 5)
- Scnn1a (sodium channel, nonvoltage-gated 1 alpha)
- Slc12a3 (solute carrier family 12, member 3)

Set: PER1 mouse
